Organism: Homo sapiens
Source: miEAA, GO Annotations indirect mature

microRNAs (37):
hsa-miR-484 hsa-miR-124-3p hsa-miR-29c-3p hsa-miR-197-3p hsa-miR-1279 hsa-miR-4645-5p hsa-miR-6855-5p hsa-miR-4755-3p hsa-miR-6780b-3p hsa-miR-29a-3p hsa-miR-3170 hsa-miR-6765-5p hsa-miR-623 hsa-miR-144-3p hsa-miR-6832-5p hsa-miR-335-5p hsa-miR-4673 hsa-miR-3155a hsa-miR-1304-5p hsa-miR-409-3p hsa-miR-29b-3p hsa-miR-4780 hsa-miR-6089 hsa-miR-30a-3p hsa-miR-5587-5p
hsa-miR-769-5p hsa-miR-6890-5p hsa-miR-5008-5p hsa-miR-3155b hsa-miR-4786-5p hsa-miR-188-5p hsa-miR-6801-5p hsa-miR-26b-5p hsa-miR-6866-3p hsa-miR-3672 hsa-miR-6864-3p hsa-miR-193b-5p

microRNA set: blood coagulation, fibrin clot formation (GO:0072378)
